# primary hypoalphalipoproteinemia 1

Organism: Mus musculus
Source: Alliance of Genome Resources disease annotations
Evidence codes: IEA electronic annotation

A hypolipoproteinemia that is characterized by low levels of high-density lipoprotein in the blood and that has material basis in heterozygous mutation in the ABC1 gene on chromosome 9q31, which is also the site of mutations causing Tangier disease.

Associated genes (1):
- Abca1 (ATP-binding cassette, sub-family A member 1): implicated via orthology, IEA based on ABCA1 (Hsa)

Identifier: DOID:0080957
Synonyms: familial HDL deficiency; familial HDL lipoprotein deficiency disease; familial high density lipoprotein deficiency; familial high density lipoprotein deficiency disease; HDL deficiency, type 2; low serum HDL cholesterol
Parent terms: is a Hypoalphalipoproteinemias
